Disease: autosomal recessive intellectual developmental disorder 69
Species: Homo sapiens
Database: Alliance of Genome Resources disease annotations
Description: An autosomal recessive intellectual developmental disorder that has material basis in homozygous mutation in the ZBTB11 gene on chromosome 3q12.
Identifier: DOID:0081230
Synonyms: mental retardation, autosomal recessive 69; MRT69; NEDMCB; neurodevelopmental disorder with progressive movement abnormalities, cognitive decline, and brain abnormalities; ZBTB11-RELATED CONDITION
Parent terms: is a autosomal recessive intellectual developmental disorder
Evidence codes: IAGP association of genotype and phenotype

Associated genes (1):
- ZBTB11 (zinc finger and BTB domain containing 11): implicated, IAGP
